Set: BL1116 (CENPJ)
Species: Homo sapiens
Database: Harmonizome dataset NURSA Protein Complexes
Set type: protein complex
Association: protein-protein complex associations by identification of protein in complex recovered using IP-MS
Measurement: protein complex by immuno-precipitation followed by mass spectrometry

Genes (46):
ABRAXAS1, APC, ARFGAP3, ARHGEF12, BABAM1, BABAM2, BRCC3, CCT2, COBL, COP1, CPAP, EEF1A1, EIF4A3, FLII, GCN1, GTF2I, HSP90AA1, HSPA1B, HSPA1L, HSPA2, HSPA5, HSPA6, HSPA8, KIF11, LMNA,
LRRFIP1, PARP1, PCBP1, PCBP2, PCYT1A, PCYT1B, RBP7, RUVBL2, SMC3, TJP1, TJP2, TPR, TUBA1C, TUBA3E, TUBB, TUBB2A, TUBB4B, TUBB6, UIMC1, VIM, ZBED1
